# negative regulation of DNA endoreduplication

Organism: Homo sapiens
Source: miEAA, miRPathDB GO Biological process mature

microRNAs (6):
hsa-miR-193b-3p, hsa-miR-1911-5p, hsa-miR-99a-3p, hsa-miR-99b-3p, hsa-miR-182-5p, hsa-miR-92a-1-5p
